Set: GOBP_REGULATION_OF_CELL_MATRIX_ADHESION
Species: Mus musculus
Database: MSigDB 2026.2.Mm, GO biological process
Description: regulation of cell-matrix adhesion
Exact source: GO:0001952

Members (144):
- Abl1 (Abl proto-oncogene 1, non-receptor tyrosine kinase)
- Acer2 (alkaline ceramidase 2)
- Actg1 (actin, gamma, cytoplasmic 1)
- Acvrl1 (activin A receptor, type II-like 1)
- Adam15 (ADAM metallopeptidase domain 15)
- Ajap1 (adherens junction associated protein 1)
- Ankrd28 (ankyrin repeat domain 28)
- Apod (apolipoprotein D)
- Arhgap6 (Rho GTPase activating protein 6)
- Bcl2 (B cell leukemia/lymphoma 2)
- Bcl6 (B cell leukemia/lymphoma 6)
- Bst1 (bone marrow stromal cell antigen 1)
- Camsap3 (calmodulin regulated spectrin-associated protein family, member 3)
- Capn2 (calpain 2)
- Cask (calcium/calmodulin dependent serine protein kinase)
- Ccl21a (C-C motif chemokine ligand 21 (serine))
- Ccl21b (C-C motif chemokine ligand 21B (leucine))
- Ccl25 (C-C motif chemokine ligand 25)
- Ccl28 (C-C motif chemokine ligand 28)
- Cd36 (CD36 molecule)
- Cd3e (CD3 antigen, epsilon polypeptide)
- Cdh13 (cadherin 13)
- Cdk6 (cyclin dependent kinase 6)
- Cdkn2a (cyclin dependent kinase inhibitor 2A)
- Cfl1 (cofilin 1, non-muscle)
- Cib1 (calcium and integrin binding 1)
- Clasp1 (CLIP associating protein 1)
- Clasp2 (CLIP associating protein 2)
- Col16a1 (collagen, type XVI, alpha 1)
- Coro1c (coronin, actin binding protein 1C)
- Cripto (cripto, EGF-CFC family member)
- Csf1 (colony stimulating factor 1 (macrophage))
- Cttn (cortactin)
- Cul5 (cullin 5)
- Dag1 (dystroglycan 1)
- Dapk3 (death-associated protein kinase 3)
- Ddr1 (discoidin domain receptor family, member 1)
- Dicer1 (dicer 1, ribonuclease type III)
- Disc1 (disrupted in schizophrenia 1)
- Dlc1 (deleted in liver cancer 1)
- Dmd (dystrophin, muscular dystrophy)
- Dmtn (dematin actin binding protein)
- Dusp22 (dual specificity phosphatase 22)
- Dusp3 (dual specificity phosphatase 3 (vaccinia virus phosphatase VH1-related))
- Efemp2 (epidermal growth factor-containing fibulin-like extracellular matrix protein 2)
- Efna5 (ephrin A5)
- Emp2 (epithelial membrane protein 2)
- Enpp2 (ectonucleotide pyrophosphatase/phosphodiesterase 2)
- Epb41l5 (erythrocyte membrane protein band 4.1 like 5)
- Epha1 (Eph receptor A1)
- Epha3 (Eph receptor A3)
- Fam107a (family with sequence similarity 107, member A)
- Fermt1 (fermitin family member 1)
- Fermt2 (fermitin family member 2)
- Fmn1 (formin 1)
- Fut1 (fucosyltransferase 1)
- Gdpd2 (glycerophosphodiester phosphodiesterase domain containing 2)
- Gfus (GDP-L-fucose synthase)
- Gpm6b (glycoprotein m6b)
- Grem1 (gremlin 1, DAN family BMP antagonist)
- Gsk3b (glycogen synthase kinase 3 beta)
- Hoxa7 (homeobox A7)
- Hpse (heparanase)
- Hrg (histidine-rich glycoprotein)
- Ilk (integrin linked kinase)
- Iqgap1 (IQ motif containing GTPase activating protein 1)
- Iqsec1 (IQ motif and Sec7 domain 1)
- Itgb1bp1 (integrin beta 1 binding protein 1)
- Itgb3 (integrin beta 3)
- Jag1 (jagged 1)
- Jup (junction plakoglobin)
- Kdr (kinase insert domain protein receptor)
- Ldb1 (LIM domain binding 1)
- Limch1 (LIM and calponin homology domains 1)
- Lims1 (LIM and senescent cell antigen-like domains 1)
- Lrp1 (low density lipoprotein receptor-related protein 1)
- Macf1 (microtubule-actin crosslinking factor 1)
- Map4k4 (mitogen-activated protein kinase kinase kinase kinase 4)
- Mink1 (misshapen-like kinase 1 (zebrafish))
- Mmp12 (matrix metallopeptidase 12)
- Mmp14 (matrix metallopeptidase 14 (membrane-inserted))
- Muc4 (mucin 4)
- Myf5 (myogenic factor 5)
- Myh9 (myosin, heavy polypeptide 9, non-muscle)
- Myoc (myocilin)
- Nexmif (neurite extension and migration factor)
- Nf1 (neurofibromin 1)
- Ninj1 (ninjurin 1)
- Nrp1 (neuropilin 1)
- Onecut1 (one cut domain, family member 1)
- Onecut2 (one cut domain, family member 2)
- Osbpl3 (oxysterol binding protein-like 3)
- Pcsk5 (proprotein convertase subtilisin/kexin type 5)
- Peak1 (pseudopodium-enriched atypical kinase 1)
- Phldb2 (pleckstrin homology like domain, family B, member 2)
- Pik3cb (phosphatidylinositol-4,5-bisphosphate 3-kinase catalytic subunit beta)
- Pik3r1 (phosphoinositide-3-kinase regulatory subunit 1)
- Pkhd1 (polycystic kidney and hepatic disease 1)
- Plau (plasminogen activator, urokinase)
- Plekha2 (pleckstrin homology domain containing A2)
- Plet1 (placenta expressed transcript 1)
- Plpp3 (phospholipid phosphatase 3)
- Poldip2 (polymerase (DNA-directed), delta interacting protein 2)
- Postn (periostin, osteoblast specific factor)
- Ppm1f (protein phosphatase 1F (PP2C domain containing))
- Prkca (protein kinase C, alpha)
- Prkcz (protein kinase C, zeta)
- Pten (phosphatase and tensin homolog)
- Ptk2 (PTK2 protein tyrosine kinase 2)
- Ptk2b (PTK2 protein tyrosine kinase 2 beta)
- Ptpn11 (protein tyrosine phosphatase, non-receptor type 11)
- Ptpra (protein tyrosine phosphatase receptor type A)
- Ptprj (protein tyrosine phosphatase receptor type J)
- Rab40c (Rab40C, member RAS oncogene family)
- Rac1 (Rac family small GTPase 1)
- Rasa1 (RAS p21 protein activator 1)
- Rcc2 (regulator of chromosome condensation 2)
- Rhod (ras homolog family member D)
- Rin2 (Ras and Rab interactor 2)
- Rnf7 (ring finger protein 7)
- Rnf7l (ring finger protein 7 like)
- Rock1 (Rho-associated coiled-coil containing protein kinase 1)
- Rras (RAS oncogene related)
- S100a10 (S100 calcium binding protein A10 (calpactin))
- Sdc4 (syndecan 4)
- Sec1
- Sema3e (sema domain, immunoglobulin domain (Ig), short basic domain, secreted, (semaphorin) 3E)
- Serpine1 (serine (or cysteine) peptidase inhibitor, clade E, member 1)
- Skap1 (src family associated phosphoprotein 1)
- Slk (STE20-like kinase)
- Smad3 (SMAD family member 3)
- Src (src proto-oncogene, non-receptor tyrosine kinase)
- Tek (TEK receptor tyrosine kinase)
- Thbs1 (thrombospondin 1)
- Thy1 (thymus cell antigen 1, theta)
- Trem1 (triggering receptor expressed on myeloid cells 1)
- Tsc1 (TSC complex subunit 1)
- Utrn (utrophin)
- Vapa (vesicle-associated membrane protein, associated protein A)
- Vcl (vinculin)
- Vegfa (vascular endothelial growth factor A)
- Vegfc (vascular endothelial growth factor C)
- Wdpcp (WD repeat containing planar cell polarity effector)
- Wnt4 (WNT family member 4)
